resistance to chemicals: decreased (aluminium(3+))
Saccharomyces cerevisiae S288C, Saccharomyces Genome Database phenotype annotations

Parent terms: is a resistance to chemicals: decreased

Genes whose perturbation gives this phenotype (2):
- PMC1 (calcium-transporting ATPase PMC1): null, classical genetics, sensitivity to Al3+ toxicity is alleviated by BAPTA-AM treatment PMID:21698264
- TPO1 (polyamine transporter TPO1): null, classical genetics PMID:19440702
